Kinase: LYN (LYN proto-oncogene, Src family tyrosine kinase)
Species: Homo sapiens
Database: KEA3, Cheng.PPI library
Content: binding partners compiled by Cheng and colleagues

Interacting proteins (110):
- FCGR2B (Fc gamma receptor IIb)
- GAB2 (GRB2 associated binding protein 2)
- SH2B2 (SH2B adaptor protein 2)
- CRKL (CRK like proto-oncogene, adaptor protein)
- PPP1R15A (protein phosphatase 1 regulatory subunit 15A)
- GP6 (glycoprotein VI platelet)
- CSF2RB (colony stimulating factor 2 receptor subunit beta)
- CSF1R (colony stimulating factor 1 receptor)
- PIK3CG (phosphatidylinositol-4,5-bisphosphate 3-kinase catalytic subunit gamma)
- ADAM15 (ADAM metallopeptidase domain 15)
- GRIA3 (glutamate ionotropic receptor AMPA type subunit 3)
- UNC119 (unc-119 lipid binding chaperone)
- CD79B (CD79b molecule)
- CSF3R (colony stimulating factor 3 receptor)
- SPHK2 (sphingosine kinase 2)
- MUC1 (mucin 1, cell surface associated)
- MS4A2 (membrane spanning 4-domains A2)
- CBLC (Cbl proto-oncogene C)
- CDKN1B (cyclin dependent kinase inhibitor 1B)
- PECAM1 (platelet and endothelial cell adhesion molecule 1)
- SLC4A1 (solute carrier family 4 member 1 (Diego blood group))
- TRAT1 (T cell receptor associated transmembrane adaptor 1)
- EVL (Enah/Vasp-like)
- LIME1 (Lck interacting transmembrane adaptor 1)
- DOK2 (docking protein 2)
- SPHK1 (sphingosine kinase 1)
- PAG1 (phosphoprotein membrane anchor with glycosphingolipid microdomains 1)
- NMT1 (N-myristoyltransferase 1)
- IL7R (interleukin 7 receptor)
- FASLG (Fas ligand)
- EPOR (erythropoietin receptor)
- PRAM1 (PML-RARA regulated adaptor molecule 1)
- PTK2B (protein tyrosine kinase 2 beta)
- FCER1G (Fc epsilon receptor Ig)
- CASP3 (caspase 3)
- CSK (C-terminal Src kinase)
- CD19 (CD19 molecule)
- ITGB3 (integrin subunit beta 3)
- SHC1 (SHC adaptor protein 1)
- RASA1 (RAS p21 protein activator 1)
- MAPK3 (mitogen-activated protein kinase 3)
- CD79A (CD79a molecule)
- FCGR2A (Fc gamma receptor IIa)
- FOLR1 (folate receptor alpha)
- PAK2 (p21 (RAC1) activated kinase 2)
- LCP2 (lymphocyte cytosolic protein 2)
- UHRF2 (ubiquitin like with PHD and ring finger domains 2)
- SKAP1 (src kinase associated phosphoprotein 1)
- CDK2 (cyclin dependent kinase 2)
- BCAR1 (BCAR1 scaffold protein, Cas family member)
- CD22 (CD22 molecule)
- BANK1 (B cell scaffold protein with ankyrin repeats 1)
- PLCG1 (phospholipase C gamma 1)
- PILRB (paired immunoglobin like type 2 receptor beta)
- CHST15 (carbohydrate sulfotransferase 15)
- DOK1 (docking protein 1)
- PTK2 (protein tyrosine kinase 2)
- CASP9 (caspase 9)
- DAPP1 (dual adaptor of phosphotyrosine and 3-phosphoinositides 1)
- CBL (Cbl proto-oncogene)
- EGFR (epidermal growth factor receptor)
- TYK2 (tyrosine kinase 2)
- CD36 (CD36 molecule (CD36 blood group))
- PLCG2 (phospholipase C gamma 2)
- NPHS1 (NPHS1 adhesion molecule, nephrin)
- CDK4 (cyclin dependent kinase 4)
- PDE4A (phosphodiesterase 4A)
- SKAP2 (src kinase associated phosphoprotein 2)
- ITGB2 (integrin subunit beta 2)
- PRKDC (protein kinase, DNA-activated, catalytic subunit)
- UBA52 (ubiquitin A-52 residue ribosomal protein fusion product 1)
- KIT (KIT proto-oncogene, receptor tyrosine kinase)
- MAP4K1 (mitogen-activated protein kinase kinase kinase kinase 1)
- HCLS1 (hematopoietic cell-specific Lyn substrate 1)
- BTK (Bruton tyrosine kinase)
- TEC (tec protein tyrosine kinase)
- MS4A1 (membrane spanning 4-domains A1)
- CD24 (CD24 molecule)
- NEDD9 (neural precursor cell expressed, developmentally down-regulated 9)
- KHDRBS1 (KH RNA binding domain containing, signal transduction associated 1)
- ITPR1 (inositol 1,4,5-trisphosphate receptor type 1)
- MAP3K3 (mitogen-activated protein kinase kinase kinase 3)
- ITGB1 (integrin subunit beta 1)
- MME (membrane metalloendopeptidase)
- PLAUR (plasminogen activator, urokinase receptor)
- HNRNPK (heterogeneous nuclear ribonucleoprotein K)
- INPP5D (inositol polyphosphate-5-phosphatase D)
- IL2RB (interleukin 2 receptor subunit beta)
- DLG4 (discs large MAGUK scaffold protein 4)
- GAB3 (GRB2 associated binding protein 3)
- SYK (spleen associated tyrosine kinase)
- SNCA (synuclein alpha)
- MATK (megakaryocyte-associated tyrosine kinase)
- PRKCD (protein kinase C delta)
- CDK1 (cyclin dependent kinase 1)
- DOK3 (docking protein 3)
- ABI1 (abl interactor 1)
- CSF2RA (colony stimulating factor 2 receptor subunit alpha)
- RGS16 (regulator of G protein signaling 16)
- PTPRC (protein tyrosine phosphatase receptor type C)
- TRIP10 (thyroid hormone receptor interactor 10)
- JAK2 (Janus kinase 2)
- PPP1R8 (protein phosphatase 1 regulatory subunit 8)
- ACTB (actin beta)
- CTLA4 (cytotoxic T-lymphocyte associated protein 4)
- FCAR (Fc alpha receptor)
- PRKCQ (protein kinase C theta)
- TRPV4 (transient receptor potential cation channel subfamily V member 4)
- CSNK2B (casein kinase 2 beta)
- CASP7 (caspase 7)
